Gene set: Vital Capacity Adverse Event
Species: Homo sapiens
Database: Enrichr library DisGeNET
Set type: genes associated with a disease
Resource: https://www.disgenet.org

Genes (15):
ARL15, BMP6, CCDC91, DNLZ, EFEMP1, KANSL1, LRMDA, MIR217HG, MYPN, NPNT, QSOX2, RSRC1, SUCLG2, WWOX, ZMIZ1
